Organism: Mus musculus (genes given as human orthologs)
Source: Harmonizome dataset Allen Brain Atlas Adult Mouse Brain Tissue Gene Expression Profiles
Set type: tissue
Association: gene-tissue associations by differential expression of gene across tissues
Measurement: gene expression by in situ hybridization

High expression (392):
PRDX2, ACSM2A, RWDD1, TMEM86B, RUNX2, ITSN2, RUVBL2, PTGER2, NIPBL, SCAMP1, NFKBIB, CA1, ASPSCR1, IPO8, IDI1, ZFTRAF1, RASSF6, EID3, UBR1, PLCXD3, NEUROD4, CYREN, RNF113A, BRIX1, OR4B1,
GAMT, KCNG2, HDDC2, RPP30, PEX6, ZNF592, DACH2, AP1G2, AKTIP, CRYGN, MUTYH, TTC36, NQO2, TPD52L3, RAB3GAP1, CCDC87, TIMM10, RBM46, PLAU, ZCRB1, PWWP2B, RHBDD3, METTL23, ELL3, TRIM14,
SUMO3, ARHGEF18, NAA25, ARL14EPL, P2RX5, GLIS2, PPP2R2D, FEN1, CFAP70, C9orf72, FBXL18, WWOX, FMC1, PLIN5, RPS18, FKBP11, TENT4A, NPAS1, ZNF526, DDX10, VN1R4, MPST, ADIPOR1, MRPL21, CNGB3,
FN3K, SLC41A2, VSX1, TSKS, ZNF420, NINJ1, C19orf81, XKR6, MCAM, ADORA3, BLZF1, SUPV3L1, UBE2U, CHAT, BEST1, RUFY1, UTP14A, CCDC191, ABCA1, BCHE, RHCG, MVK, SIMC1, IRX3, ZSCAN22,
SLC29A2, LYRM1, MUC5B, UFD1, ZFP30, UBE3D, SLC6A2, HSDL1, XK, DDX51, MOGS, DUSP22, TRIM42, TMEM26, PSTPIP1, DTX3L, THOC3, IGSF10, DISP2, GPSM1, USP6NL, SHISAL2B, CKAP5, HIBCH, PDGFD,
EEF1AKMT2, RBAK, SPSB2, REG3A, MON1A, YEATS2, KLHL6, ADAMTSL4, EXOC2, YTHDC2, GJD3, BLOC1S6, HCCS, KCNRG, BTBD2, LENG1, WDR7, UPP2, CYB5D1, TRAPPC1, EIF4E2, EIF1AX, FBXO5, LRRC75B, COXFA4L2,
PRR14L, FAT1, COX6B1, VEZF1, NCF1, PLS1, RPS6KB1, VIRMA, LPCAT2, ZGRF1, ZBTB25, SPDEF, SPX, L3MBTL4, GPR39, TRAF1, SKAP2, ASXL1, C17orf67, CPA2, APOH, BUD23, SHCBP1, TMEM102, RPL37,
POLG2, PROSER1, TSLIG1, WDR59, NIF3L1, KLHL27, LETM2, KLK10, KIF22, PPL, CTSW, CFAP221, KATNIP, ZNF235, LZTS2, PARD3B, S100A14, CASP14, MTIF3, TMCO6, NOL12, EEF1A1, CDV3, MCHR1, SLC7A6,
RCL1, IPO11, TAGLN3, CMC1, DYNLT1, HEXIM2, RPAIN, SLC4A9, ITPR3, CYP27B1, CCDC110, ZNF354B, CD55, ITPRIP, GTF2A1L, PIAS4, ZNF48, SI, POMT1, OR51I1, FMO3, RMC1, NFATC2, DUS1L, PLXNA1,
FGF1, GPX4, COL14A1, SMIM19, MIEN1, C5orf63, TRIM40, SLC9A7, RPS20, CACYBP, C8A, BEGAIN, SAXO6, IWS1, RPF1, TRIM24, TOP1MT, FAABTP, PACRG, ZNF449, CEP250, CIDEC, RSL1D1, METAP1, BCL2L13,
NEUROG1, GNAT1, NUDT11, MBD5, KCNK9, SPCS1, PPIG, CLPB, SLC37A4, HELB, CARS1, ORAI1, S100A5, FYTTD1, ST6GALNAC1, NDUFB4, ING3, DIAPH1, ARL6IP1, SMIM1, TXLNG, GALC, TBC1D31, RPL24, SLC5A7,
MAP3K13, CIAO1, RGL2, ACE2, TGM1, DRC3, RETSAT, GORAB, BET1L, TASP1, AWAT1, KLF14, CPEB3, TSEN2, TBC1D8B, LAYN, VPS33B, PABPC1L, TAS2R16, SFTPC, LCP1, VAMP8, FBXW10, AWAT2, GEMIN8,
TFAP2C, NECTIN4, CDX4, PGM3, PGAP4, GIP, MARK1, PRPF8, BSCL2, IGHMBP2, CCT6A, DNM2, RNASEH2A, FAM135A, CASK, ACHE, ESRP2, CALCB, SLBP, ERH, SLC22A12, ZFAND2A, HARS1, POLM, GOLGA4,
RIOX1, REL, ZNF830, FLYWCH1, RPS4Y1, FAM8A1, FAU, R3HCC1L, ARHGEF40, MAOA, CENPC, HTT, AKAP8, MED31, DOK3, CERS1, TTK, CD2AP, CFAP184, GABPB1, TTC23L, ZCCHC2, LRRC49, TNFRSF17, TMEM14C,
CDK1, CARD19, CBR1, SLC35G1, SURF2, ZNF18, WDR64, SAP30L, TVP23A, DMP1, DTWD2, SC5D, IGDCC4, CCNA2, GXYLT2, TNKS, TM2D1, ATP6V1G3, DGCR2, CDC50B, PARVA, CCDC66, ALDH9A1, PDCD2, GALK1,
POLR2B, SIRT1, ATP9A, LPIN3, PAPPA, RADX, RAB4B, TEX35, DNPEP, DUOX1, PKMYT1, CCDC198, PIN1, EDEM3, NCBP3, SLC18A3, NSRP1

Low expression (333):
DENND10, MFSD2B, ERCC8, ARID5A, DDR2, TREM1, CCT6B, CXCL12, RTN4RL1, KLRB1, SLCO6A1, ACVR2A, SCARF2, CKAP2L, RPL27, RSAD2, DMRTB1, C20orf173, FAM217B, EXOC6, GPR33, MAP3K19, RNF169, DAO, FJX1,
FOXD1, OIP5, LTF, BHLHE23, COMMD3-BMI1, TBC1D21, CFAP141, TBX10, GPR15, ATAD2, CYSLTR2, C8orf74, KDM6A, PRELID2, DAPP1, RHOBTB2, NUPR1, CRACR2A, SVBP, SPMAP2L, GAS2L3, LDB1, TFAP2E, MYOD1, ALG9,
HDC, PCDHGA3, CNOT8, ISLR, OR8D4, ACKR2, CLPX, SLURP1, MAGEB5, PSMD8, COMMD1, ANKRD34A, OR2T1, MRPL11, RFX2, FRAS1, TCEAL7, SLC16A7, NRARP, H2BC7, SPIC, ZC3H12B, NFE2L2, PTCRA, DPPA2,
ASPN, SPTB, MS4A2, ITGA8, DNAH2, PPP1CA, SLC30A1, ODAD4, JUND, STON2, ZNF275, KNL1, CLEC4G, OIT3, AP3B1, HTR5A, ITGAD, CNTLN, CSRNP2, TMEM196, CFLAR, PRF1, TM9SF1, OTOG, MIER2,
AMER3, DNAJC17, ATF5, IL13RA1, VRTN, NEK8, KLF11, FKTN, OR2V2, HSCB, CATSPER1, PRR9, B3GNT2, ALDH1A1, POU5F1, NCCRP1, UBTD2, TRIM6-TRIM34, FOXL1, HUS1, CFAP299, ULBP1, BSX, H2AC15, THRB,
ZPR1, FAM110D, AP1S3, C6orf141, CLCN1, ZNF292, GSC2, SLC6A6, MMP21, GPR161, LRRK2, INHBC, SENP1, COX7A1, UCP1, CCDC71L, ABI1, ADAM20, AP4M1, SLC11A1, SELENOV, AXL, TCEANC, OR6K2, AQR,
CCDC117, WASF1, DRC11, LAMA4, PLCB3, HOXA9, C12orf56, TCP11L2, MERTK, CRABP2, CYBB, RALGAPB, NCF2, SLC22A6, TMEM119, DNAAF6, CNDP1, CXCR4, PAG1, SMTNL2, SLC25A35, ARHGAP42, C11orf96, PBXIP1, HIF3A,
TBC1D25, IFI35, CDK5RAP3, ING5, APOBEC4, ABHD15, TAGLN2, NALCN, OSBPL1A, COL13A1, TULP3, RYBP, FRMD6, UNK, SH3BP5, HEG1, ARGLU1, DHX33, TBX3, DDIAS, FOXF2, TMEM144, KLF6, KRT40, PARP10,
IFT56, CENPH, ITGA1, PROX1, SNAI2, OR56A4, RAB34, MFSD11, SLC16A8, STON1, TG, SLC1A3, WNT5A, MIDN, GBP7, KCP, FOSL1, FBXL6, TLR9, GOLGA2, RBM44, PSME3IP1, PNLIPRP2, KPRP, CLRN1,
HK3, PTPN7, SERPINB9, ARL13A, COL19A1, LRRC40, TENT2, PCDH8, SEC63, ZFP3, ACAP2, SLC26A3, ZIC1, LURAP1, HOXD13, HAO2, L3HYPDH, TTR, RBKS, CD36, UTP18, DDX6, TOM1L1, SECTM1, MIXL1,
C9orf40, LRRC38, DXO, RMDN3, TMEM171, LOC101928761, UBE2D1, SPAM1, BICC1, ADAMTS12, PCDHGA4, QRICH1, CSTF3, ARHGAP32, TBXT, CCDC134, GALNT14, AMELY, POLQ, CENPI, RAMP2, NPY2R, ZNF473, ZDHHC5, LOC152586,
GABPB2, CLDN19, WDR12, CFAP91, ACSS3, PRKAA2, RBFOX2, RNF2, ZNF565, SLC14A2, PTPN4, ZCWPW1, BHLHE40, FPR2, NT5DC3, IL4, ADAMTSL1, GIN1, SLC71A2, GPX8, SIM1, SLC25A44, TFAP2D, YAE1, ADGB,
TTLL6, ARPP21, NCOR1, IGSF6, STOML3, HMGB4, CCDC27, CYP17A1, KRTCAP3, EMC2, NECTIN2, PDZD11, C1QTNF2, UNG, KCNH3, C9orf43, ZNRF1, TXNDC2, UCHL5, CD37, VAX1, IQCF1, SLC13A4, LCN9, ZNF865,
DUSP13B, SUSD4, CIMIP2B, NT5C2, MBOAT1, CYYR1, NLRC4, NPAS2

Set: r1 part of ventral parvicellular reticular formation
